Gene list: TE-11
Species: Homo sapiens
Database: Harmonizome dataset COSMIC Cell Line Gene Mutation Profiles
Description: A immortal human esophagus-derived cell line cell that has the characteristics: Human cell line derived from esophageal cancer. Moderately differentiated squamous cell carcinoma. TKG0262(Deposited from Tohoku Univ.). (Cell Line Ontology, CLO_0051373)
Set type: cell line
Association: gene-cell line associations by mutation of gene in cell line
Measurement: gene mutation by data aggregation

Genes (742):
AARS1 AASDH ABCA10 ABCA13 ABCC1 ABCC6 ACCSL ACOT12 ACRBP ACSL6 ACSM1 ACSS3 ACTA2 ACTN3 ADAMTS18 ADAMTSL4 ADGRB3 ADGRL2 ADGRL4 ADGRV1 ADORA2A AFF4 AFP AGA AGAP1
AGR3 AHNAK AKAP13 AKAP8 ALDH1A1 AMPD1 ANAPC7 ANK1 ANK3 ANKRD11 ANKRD28 ANKRD30A ANKRD36 ANKRD36C ANXA2 ANXA3 AOX1 APOL3 AQP4 ARFGEF2 ARHGAP11A ARID1B ARID3B ARL4A ARL4AP1
ARPP21 ARRB2 ASAP2 ASTN2 ATAD5 ATE1 ATF6B ATG12 ATG2B ATM ATP10B ATP10D ATP11A ATP2C2 ATP7B AURKAIP1 AXIN1 B3GAT1 BANK1 BCAT2 BCHE BCLAF1 BDKRB1 BIRC5 BOD1L1
BPTF BSN BTBD8 BUB1 C1QTNF6 C3 CACNA1E CACNA1S CALB2 CAPN13 CAPN3 CAPZB CARD10 CASC3 CASD1 CAST CASZ1 CATSPERB CCDC13 CCDC38 CCDC74A CCDC74B CCDC83 CCP110 CCR6
CCT2 CD163L1 CD200R1L CD5 CDC42BPB CDC5L CDH10 CDH12 CDH26 CDK11B CEP152 CEP162 CERS2 CES5A CFAP100 CFAP46 CFHR2 CHAF1A CHAMP1 CHD1 CHD7 CHD8 CHMP4C CIDEB CLEC12A
CLEC17A CLTC CNKSR2 CNOT1 CNOT10 CNOT3 CNOT8 CNP CNTN5 CNTN6 CNTNAP1 CNTNAP4 CNTNAP5 COL5A1 COL6A1 COL7A1 COL8A1 COX15 CPN1 CPSF1 CREBBP CRIP3 CSMD1 CSMD2 CTNNA2
CTSD CYFIP1 CYLD CYP2F1 CYP4Z1 DAB2 DAO DCDC1 DDX4 DELE1 DENND5A DENND5B DGKI DIAPH3 DIPK1C DISC1 DMD DMRTB1 DNAH1 DNAH6 DNMT3B DOCK1 DOCK5 DOT1L DPP6
DPPA4 DSPP DST DUOX2 DVL1 DYNC1H1 EBF1 ECT2L EDC4 EFCAB5 EGFLAM ELF1 ELFN2 EML2 ENG EOGT EPN3 ERBB3 ERMP1 ESPL1 ESRRB EXTL1 EYS F9 FAM120C
FAM133A FAM13A FAM184B FBH1 FBN2 FBN3 FBXO38 FBXW7 FCGBP FGD2 FGR FILIP1 FKBP10 FKBP7 FKBPL FLG FOXJ2 FOXK2 FOXM1 FREM3 FRG2C FSHR FZD3 G2E3 GABRD
GAK GALNT18 GBF1 GCLC GEMIN4 GET4 GFAP GGT1 GGT5 GGTLC2 GNB5 GNE GOLGA3 GOLGA8IP GP1BA GPC1 GPHN GRIK3 GRM3 GSTM2 GTPBP1 HCAR3 HEATR5A HEATR5B HEBP2
HECW2 HERC2 HFM1 HGF HIC2 HIVEP2 HKDC1 HLA-C HLCS HNRNPU HPR HSPA14 HTATIP2 HTR2C HYDIN IDH1 IDI2 IER5 IFIT1B IFNA13 IGF1R IGF2R IGSF11 IGSF22 IK
IL12RB2 ILF3 INSYN2B INTS12 INTS6 IPCEF1 IREB2 ISLR2 ITGAD ITIH3 KALRN KANK1 KANSL1 KAT6B KCND3 KCNK15 KEAP1 KIAA0825 KIAA1671 KIF13B KIF16B KIF1B KIR2DL1 KIR3DL2 KLB
KLF6 KLHL1 KLHL12 KLHL30 KLKB1 KMT2C KRABD2 KRT14 KRTAP9-4 L1CAM L3MBTL1 L3MBTL3 LAMA1 LAMB2 LARP7 LCT LGALS13 LGALS9C LIAS LIF LILRA5 LILRA6 LILRB1 LILRB2 LIN28A
LMTK2 LPIN2 LRBA LRCH4 LRIT2 LRP1 LRRC15 LRRC28 LRRC43 LRRC8A LRRC8B LY75 LYG1 MAN1A1 MAP2K2 MAPK15 MAPK6 MAPKAPK5 MARK3 MARVELD3 MB21D2 MBD3L2 MBIP MC3R MC5R
MCOLN3 MDC1 MDH2 MED12L MED13 MED25 METTL13 METTL4 MFSD11 MGA MGAM MICAL2 MICALL2 MIOX MKI67 MME MPPED2 MPRIP MRGPRX1 MRPL30 MRTFB MSLN MSR1 MTSS2 MUC17
MUC21 MUC4 MUC5AC MUC5B MYH10 MYH7 MYH7B MYO1F NAALADL1 NAALADL2 NANOG NBAS NBPF10 NCBP1 NCOR2 NECTIN2 NEDD1 NEUROD4 NFE2L2 NFE2L3 NFIA NIPBL NKG7 NLRC4 NLRP11
NLRP14 NME2P1 NOL9 NOP53 NOTCH1 NOTCH2 NOX3 NOX4 NR2E3 NRAP NSUN4 NT5C NUDT22 NUP133 NUP160 NUTM2E NVL NXF1 OBSCN OBSL1 OCA2 OGFOD1 OR10A3 OR10W1 OR11G2
OR1L8 OR2G2 OR2L2 OR2M3 OR2T2 OR2T3 OR4A5 OR4C12 OR4C46 OR4D1 OR52N4 OR5B21 OR5K3 OR6Y1 OR8K3 OSBPL5 OSGEPL1 OTOGL OTP P4HA1 PALM PALS1 PAOX PARVG PASD1
PATL1 PBRM1 PCDHA10 PCDHB13 PCDHB16 PCDHB4 PCDHB7 PCDHB8 PCLO PCSK4 PCSK9 PEG3 PEX12 PGBD2 PGLYRP4 PGM1 PGM5 PHRF1 PIEZO1 PIGC PIWIL3 PKHD1L1 PKP3 PLCD3 PLEC
PLEKHG4 PLEKHM2 PNPLA1 PNPLA6 POC1B POFUT3 POGLUT2 POLH POLR1H POMP PPFIA3 PPL PPP1R8 PRAMEF1 PRAMEF10 PRDM10 PRDM5 PRDM9 PRKACB PROM1 PROX1 PRRC2C PRUNE2 PSD2 PSG1
PSMB3 PSMD2 PTGFRN PTK6 PTPN9 PTPRD PTPRO PWP2 PWWP3B PXDN PYROXD2 RAD51 RAD51D RAD54L2 RANBP6 RAPGEF1 RAPGEF2 RASEF RASGRF1 RASGRP1 RAVER2 RBM12 RCN2 REPS2 REST
REXO2 RGL1 RGS6 RHPN2 RLBP1 RMI1 RNASEH1 RNF170 RP1L1 RPGR RPS6KA6 RRBP1 RRP8 RTP2 RUBCN RUNX1T1 RUSC1 RYR2 S100A1 SACS SAMD11 SARM1 SATL1 SCN10A SCN1A
SCN2A SCN8A SCRIB SDC4 SDHA SDK1 SDK2 SEC24B SEL1L2 SEMA3D SEMA4C SEMA6D SENP5 SERINC4 SERPINB8 SH2D4A SH3PXD2A SH3RF2 SH3RF3 SHROOM3 SI SIGLEC16 SIPA1 SLC13A5 SLC16A6
SLC1A2 SLC1A7 SLC20A1 SLC25A37 SLC32A1 SLC35D1 SLC35G2 SLC35G5 SLFN13 SLITRK6 SMG7 SMG9 SNRNP200 SNTG1 SNTG2 SNX19 SNX32 SON SORCS1 SORT1 SPECC1 SPEF2 SPEN SQSTM1 SRL
SRRM1 SSX6P ST6GAL1 STAC2 STARD9 STAT3 STC2 STK17A STK39 STRC STYK1 SULF1 SYNDIG1 SYNGR2 SYNPO2L SYTL5 TAB1 TAF3 TBC1D16 TBC1D20 TBC1D31 TBX4 TELO2 TENT2 TET1
TGFBRAP1 TGM6 THADA THOC6 THSD7A TIRAP TLR6 TLX3 TMBIM4 TMC3 TMC5 TMEM132A TMEM151A TMEM41A TMEM45A TMEM63B TMEM64 TNFAIP6 TNFSF15 TNNI2 TP53 TP53BP2 TRHDE TRIM25 TRIM32
TRIM4 TRIM42 TRMT13 TRO TRPA1 TRPC3 TRPC4 TRPC7 TRPM4 TRPM5 TRRAP TSC2 TSHZ3 TSKS TSNARE1 TSPAN7 TTC12 TTN TUBG2 TUSC3 UBE2S UBQLN3 UBR4 UPF1 URB1
UROC1 USP40 UTP14C UTP15 UTP20 VCAN VDAC3 VEZT VGLL3 VNN1 VPS18 VRK3 VSIG4 WAPL WFDC3 WRAP53 XIRP2 XPC YLPM1 YME1L1 YTHDF1 ZBTB17 ZBTB21 ZBTB38 ZBTB45
ZBTB7C ZC3H7B ZDBF2 ZDHHC14 ZDHHC17 ZDHHC4 ZFP14 ZFP64 ZFYVE27 ZFYVE9 ZIM2 ZIM3 ZNF10 ZNF160 ZNF19 ZNF215 ZNF268 ZNF284 ZNF317 ZNF329 ZNF335 ZNF347 ZNF407 ZNF418 ZNF440
ZNF454 ZNF462 ZNF518B ZNF536 ZNF585A ZNF594 ZNF598 ZNF606 ZNF638 ZNF670 ZNF717 ZNF721 ZNF814 ZNF835 ZNF836 ZNF99 ZSWIM1
